Gene list: spermatheca physiology variant WBPhenotype:0000978
Species: Caenorhabditis elegans
Database: WormEnrichr library Phenotypes WormBase 2018
Set type: genes associated with a phenotype

Genes (10):
fln-1, inx-12, mel-11, nmy-1, plc-1, plc-3, rme-2, spv-1, stim-1, valv-1
